ALFADHEL SYNDROME
Rattus norvegicus, Rat Genome Database disease ontology annotations

Identifier: DOID:9003388
Synonyms: AFDL
Parent terms: is a Facies; is a Neurodevelopmental Disorders
Evidence codes: ISO sequence orthology

Genes annotated directly (1):
- Rap1gds1 (Rap1 GTPase-GDP dissociation stimulator 1): ISO from OMIM; ISO from ClinVar PMID:25741868
